# WNT Signaling in Breast Cancer

Organism: Homo sapiens
Source: Enrichr library Elsevier Pathway Collection
Set type: genes taking part in a curated pathway
Resource: http://www.transgene.ru/disease-pathways/

Genes (35):
CDK4, MMP2, CCND1, MMP3, MAP3K1, MAP3K11, FOS, APC, AXIN1, DAAM1, LRP5, LRP6, FZD7, AKT1, BTRC, RHOA, TCF7, RAC1, MAPK8, MAPK9, MAP2K7, MMP7, VEGFA, MYC, CDH1,
CSNK1A1, DVL1, LEF1, JUN, CCNB1, CTNNB1, MAPK10, MMP9, GSK3B, MAP2K4
